Gene list: PMC9614539-2021 279889 PAOLILLO TABS1 SUPPL.xlsx-ARA-R UP-genes
Species: Homo sapiens
Database: Enrichr library Rummagene signatures
Study: PMC9614539
Set type: gene sets mined from supplementary tables of open-access papers
Resource: https://rummagene.com/

Labelled up (247):
ANKRD6, ANXA1, SUCNR1, ADRB2, SLC28A3, PTGER4, CXCL10, HPGD, EML5, DNAAF11, ARID5B, BTBD2, GMPR, STAT5A, ATP6V0E2, CNTNAP3C, UBE2L6, ITGAX, SH2D2A, RAB39A, PLOD1, PLIN2, MTMR11, CYTIP, TPM4,
HSPG2, RNASE2, SIAE, SLC9A2, MCTP2, KANK2, NRCAM, FAM110B, RNASE3, TPBG, CCNA1, SLC15A3, TMOD1, ST18, TPRG1, CTSZ, ASB4, KIRREL2, CRIP1, ACTA2, ENTPD1, STOX2, PECAM1, MYBL1, SGK1,
CITED4, CNTNAP3, RUBCNL, ADGRE1, FCGR1BP, DOCK5, TMEM273, RTL8C, UROC1, CTSL, HRH4, CCR5, TNFRSF11A, CARMIL1, HGF, CCRL2, GATA6, ZNF704, NACC2, TCEA3, TMEM74, XK, TSPAN7, HESX1, TOP1MT,
GRIN2D, EPX, APOL1, OCEL1, GPR132, CD82, CYB561, STAR, SCG2, GRAPL, SHISA7, ZBTB16, TMEM71, HEXB, TNFAIP3, MAP3K8, ME3, CCL5, SLC22A16, CACNB1, KCNK6, ADAM23, CYTH4, PRLR, CTSV,
S100A10, NKG7, EPS8, CCND1, CCL15, DOK2, GFI1B, TBX2, PDE4B, RTL8A, FN1, PGBD5, HDGFL3, RAB31, TLN2, ETS1, BTNL9, MS4A6E, GGH, SPECC1, BACH2, ST14, CYSLTR2, TYROBP, SH3BGRL2,
C3AR1, OLIG2, CD300LF, HOMER3, CYBB, BHLHE41, NEXN, ZMYND12, FBP1, EXPH5, FYB1, PLTP, TLR8, CLEC4D, PAX5, RTL8B, FRY, ACVR1, KATNAL2, HSPA1L, XKR9, PTPRJ, CST3, ANXA2P2, NFE2,
DAB2, PKIG, TMEM52B, DENND2B, MAMLD1, DRAM1, LTBP1, MMP7, TNFRSF14, MACC1, FAM20C, SELL, CGNL1, CCL23, LAIR2, RBKS, PDGFRL, MS4A6A, LYZ, EPDR1, ZP3, SOX7, CCDC73, TMEM200A, ELAPOR2,
COL9A2, ENC1, FBLN1, S100A6, PTCH1, SMIM3, KSR1, DHRS9, CDK6, APOL2, SPHK1, ANPEP, STXBP5L, ANGPT1, RNF144A, ANXA2, GPR174, TRIM9, DUSP1, LPL, RAB37, FERMT2, ALOX5, HDC, SLC7A2,
PELI2, LETM2, CNTNAP3B, TLR1, LAIR1, DLX2, F5, LGALS1, TP63, UST, S1PR3, SLC1A1, TGFBR3, IL12RB1, ADORA2B, ASB2, FCRLB, CD300C, SACK1H, NIPA1, POPDC3, EEPD1, ALOX5AP, CD40, FCGR2A,
IKZF3, STMN3, ENPP3, DSP, FCGR1A, PRRG4, VSIG10L, CCNE2, FOXN4, PROCR, MARK1, CKM, NCS1, MAGEH1, GRINA, IL5RA, KIF13A, OLIG1, TBXAS1, GRAP, RASGRP3, KCNE3
